Organism: Homo sapiens
Source: Harmonizome dataset HMDB Metabolites of Enzymes
Set type: metabolite
Association: protein-metabolite associations by manual literature curation
Measurement: association by literature curation

Genes (34):
APOA1, APOA4, APOA5, APOB, APOC3, APOE, CD36, CEL, CES1, CETP, CPT1A, CPT1B, CPT2, DGAT1, DGAT2, LIPA, LIPC, LIPE, LIPF, LIPG, LPL, MGLL, MOGAT1, MOGAT2, MOGAT3,
MTTP, P4HB, PLB1, PNLIP, PNLIPRP1, PNLIPRP2, PNPLA3, PNPLA4, SLC27A1

Gene list: TG(18:3(6Z,9Z,12Z)/18:1(9Z)/18:3(6Z,9Z,12Z))
Link: http://www.hmdb.ca/metabolites/HMDB52985
